# TG(14:1(9Z)/22:5(7Z,10Z,13Z,16Z,19Z)/22:1(13Z))

Organism: Homo sapiens
Source: Harmonizome dataset HMDB Metabolites of Enzymes
Set type: metabolite
Association: protein-metabolite associations by manual literature curation
Measurement: association by literature curation

Genes (34):
- APOA1 (apolipoprotein A1)
- PNLIP (pancreatic lipase)
- LIPE (lipase E, hormone sensitive type)
- CPT2 (carnitine palmitoyltransferase 2)
- PNPLA4 (patatin like domain 4, phospholipase and triacylglycerol lipase)
- DGAT1 (diacylglycerol O-acyltransferase 1)
- MGLL (monoglyceride lipase)
- CES1 (carboxylesterase 1)
- DGAT2 (diacylglycerol O-acyltransferase 2)
- LIPA (lipase A, lysosomal acid type)
- APOA5 (apolipoprotein A5)
- LIPF (lipase F, gastric type)
- CEL (carboxyl ester lipase)
- LIPG (lipase G, endothelial type)
- MOGAT1 (monoacylglycerol O-acyltransferase 1)
- LIPC (lipase C, hepatic type)
- MOGAT2 (monoacylglycerol O-acyltransferase 2)
- LPL (lipoprotein lipase)
- PNLIPRP2 (pancreatic lipase related protein 2 (gene/pseudogene))
- CPT1A (carnitine palmitoyltransferase 1A)
- CETP (cholesteryl ester transfer protein)
- CPT1B (carnitine palmitoyltransferase 1B)
- PNPLA3 (patatin like domain 3, 1-acylglycerol-3-phosphate O-acyltransferase)
- APOE (apolipoprotein E)
- APOA4 (apolipoprotein A4)
- PLB1 (phospholipase B1)
- CD36 (CD36 molecule (CD36 blood group))
- P4HB (prolyl 4-hydroxylase subunit beta)
- SLC27A1 (solute carrier family 27 member 1)
- MOGAT3 (monoacylglycerol O-acyltransferase 3)
- MTTP (microsomal triglyceride transfer protein)
- APOB (apolipoprotein B)
- PNLIPRP1 (pancreatic lipase related protein 1)
- APOC3 (apolipoprotein C3)

Link: http://www.hmdb.ca/metabolites/HMDB48351
